microRNA set: GO0090200 positive regulation of release of cytochrome c from mitochondria
Species: Rattus norvegicus
Database: miEAA, miRWalk GO mature

microRNAs (8):
- rno-miR-145-5p
- rno-miR-30d-5p
- rno-miR-222-3p
- rno-miR-30e-5p
- rno-miR-30c-5p
- rno-miR-221-3p
- rno-miR-30a-5p
- rno-miR-30b-5p
